Relations of Homo sapiens RAI1 in MSigDB transcription factor motif sets, through Pathway Commons

RAI1 has its expression controlled by ATF1; ATF2; ATF3; ATF4; CREB1; DDIT3; GATA1; GATA6; JUN; MAZ; MECOM; OR5I1; REPIN1; SMAD3; TFAP4; TP53.